# sensitive to tingenone

Organism: Schizosaccharomyces pombe
Source: PomBase single-locus phenotype annotations

A phenotype observed in the vegetative growth phase of the life cycle in which cells show increased sensitivity to tingenone. Cells stop growing (and may die) at a concentration of tingenone that allows wild type cells to grow.

Genes whose perturbation gives this phenotype (3):
- bub3 (mitotic spindle checkpoint WD repeat protein Bub3): bub3delta (deletion, cell growth assay) PMID:18204818
- ppe1 (serine/threonine protein phosphatase PP6 catalytic subunit Ppe1): ppe1delta (deletion, cell growth assay) PMID:18204818
- stm1 (G-protein-coupled receptor Stm1): stm1delta (deletion, cell growth assay) PMID:18204818

Identifier: FYPO:0004435
Synonyms: hypersensitive to tingenone; sensitive to tingenone during vegetative growth
Parent terms: is a increased sensitivity to chemical during vegetative growth
